GO term: chromosome separation
Species: Caenorhabditis elegans
Database: Gene Ontology annotations
Description: The cell cycle process in which paired chromosomes are detached from each other. Chromosome separation begins with the release of cohesin complexes from chromosomes; in budding yeast, this includes the cleavage of cohesin complexes along the chromosome arms, followed by the separation of the centromeric regions. Chromosome separation also includes formation of chromatid axes mediated by condensins, and ends with the disentangling of inter-sister catenation catalyzed by topoisomerase II (topo II).
Identifier: GO:0051304
Parent terms: is a cell cycle process; part of chromosome segregation
Child terms with annotated genes: mitotic sister chromatid separation (8); meiotic chromosome separation (13)
Aspect: biological process
Evidence codes: IGI genetic interaction; IMP mutant phenotype

Genes annotated directly (3):
- klp-3 (Kinesin-like protein;Kinesin-like protein klp-3): involved in, IGI with him-14 PMID:9245592; IMP PMID:9245592
- rack-1 (Small ribosomal subunit protein RACK1): involved in, IMP PMID:19158384
- szy-2 (Protein phosphatase inhibitor 2): involved in, IMP PMID:17446307

Further genes annotated to more specific terms (17):
- slx-1 (Structure-specific endonuclease subunit SLX1 homolog)
- tofu-6 (Embryonic developmental protein tofu-6)
- xpf-1 (DNA repair endonuclease XPF)
- cls-2 (Protein CLASP-2;TOG domain-containing protein)
- brc-1 (Breast cancer type 1 susceptibility protein homolog;RING-type E3 ubiquitin transferase BRCA1)
- ZK430.5 (separase)
- him-6 (RecQ-like DNA helicase blm-1)
- bub-1 (Mitotic checkpoint serine/threonine-protein kinase bub-1)
- kle-2 (Condensin-2 complex subunit kle-2)
- ify-1 (Securin-like protein)
- knl-1 (Outer kinetochore KNL1 complex subunit knl-1)
- hcp-1 (HoloCentric chromosome binding Protein)
- sep-1 (Separin homolog sep-1)
- hcp-2 (HoloCentric chromosome binding Protein)
- smo-1 (Small ubiquitin-related modifier)
- spe-6 (Serine/threonine-protein kinase spe-6)
- top-2 (DNA topoisomerase 2 top-2)
